GO term: positive regulation of protein import into nucleus
Species: Saccharomyces cerevisiae S288C
Database: Gene Ontology annotations
Description: Any process that activates or increases the frequency, rate or extent of movement of proteins from the cytoplasm into the nucleus.
Identifier: GO:0042307
Synonyms: positive regulation of protein import into cell nucleus; positive regulation of protein transport from cytoplasm to nucleus; positive regulation of protein-nucleus import; up regulation of protein import into nucleus; up-regulation of protein import into nucleus; upregulation of protein import into nucleus
Parent terms: is a regulation of protein import into nucleus; is a positive regulation of nucleocytoplasmic transport; is a positive regulation of intracellular protein transport; is a positive regulation of protein localization to nucleus
Regulates: positively regulates protein import into nucleus
Aspect: biological process
Evidence codes: IMP mutant phenotype

Genes annotated directly (3):
- SKY1 (serine/threonine protein kinase SKY1): involved in, IMP PMID:10952997
- POR1 (porin POR1): involved in, IMP (has input GAL83) PMID:29359182; IMP (has input SNF1) PMID:29359182
- CLA4 (serine/threonine protein kinase CLA4): involved in, IMP (has input FUS2) PMID:22588722
